# positive regulation of autophagosome maturation

Organism: Danio rerio
Source: Gene Ontology annotations
Aspect: biological process
Evidence codes: ISS sequence or structural similarity

Any process that activates or increases the frequency, rate or extent of autophagosome maturation.

Genes annotated directly (1):
- smcr8b (Smith-Magenis syndrome chromosome region, candidate 8b): involved in, ISS

Identifier: GO:1901098
Synonyms: activation of autophagosome maturation; positive regulation of autophagic vacuole fusion; positive regulation of autophagosome fusion; up regulation of autophagic vacuole fusion; up regulation of autophagic vacuole maturation; up regulation of autophagosome maturation
Parent terms: is a positive regulation of organelle organization; is a positive regulation of macroautophagy; is a positive regulation of protein-containing complex disassembly; is a regulation of autophagosome maturation
Regulates: positively regulates autophagosome maturation
